Disease: focal dystonia
Species: Drosophila melanogaster
Database: Alliance of Genome Resources disease annotations
Description: A dystonia that is localized to a specific part of the body.
Identifier: DOID:0050836
Synonyms: focal dystonias; focal dystonia, task-specific; FTSD; Musician's Dystonia; occupational cramp; occupational dystonia
Parent terms: is a dystonia
Child terms with annotated genes: dystonia 24 (1); X-linked dystonia-parkinsonism (1); blepharospasm (2)
Evidence codes: IEA electronic annotation

Associated genes (1):
- Torsin (torsin): implicated via orthology, IEA based on Tor1a (Mmu)

Further genes annotated to more specific terms (4):
CG6938, Dop1R1, ntc, Taf1
